Organism: Homo sapiens
Source: miEAA, miRWalk GO mature

microRNAs (22):
hsa-miR-93-5p, hsa-miR-21-5p, hsa-miR-769-5p, hsa-miR-335-5p, hsa-miR-221-3p, hsa-miR-1-3p, hsa-miR-124-3p, hsa-miR-590-3p, hsa-miR-125b-5p, hsa-miR-155-5p, hsa-miR-1226-3p, hsa-miR-32-5p, hsa-miR-19b-3p, hsa-miR-106a-5p, hsa-miR-324-5p, hsa-miR-27b-3p, hsa-miR-7-5p, hsa-miR-16-5p, hsa-miR-484, hsa-let-7f-5p, hsa-miR-26b-5p, hsa-miR-26a-5p

microRNA set: GO0008209 androgen metabolic process
